GO term: maintenance of protein location
Species: Bos taurus
Database: Gene Ontology annotations
Description: Any process in which a protein is maintained in a location and prevented from moving elsewhere. These include sequestration, stabilization to prevent transport elsewhere and the active retrieval of proteins that do move away.
Identifier: GO:0045185
Parent terms: is a maintenance of location; part of intracellular protein localization
Child terms with annotated genes: maintenance of protein location in cell (25)
Aspect: biological process
Evidence codes: IEA electronic annotation

Genes annotated directly (1):
- CHRD (chordin): involved in, IEA

Further genes annotated to more specific terms (25):
SUPT7L, PARK7, KDELR2, ANK3, INSIG1, BARD1, COG7, CCDC88A, SUN2, FAM76B, KDELR1, TOPORS, KDELR3, RER1, HK2, TAF3, INSIG2, ARL2, AKT1, SORL1, MDFI, ARL2BP, OS9, FREY1, HSPA5
